Organism: Saccharomyces cerevisiae S288C
Source: Alliance of Genome Resources disease annotations
Evidence codes: IEA electronic annotation

Associated genes (10):
- CAK1 (cyclin-dependent protein kinase-activating kinase CAK1): implicated via orthology, IEA based on CDK6 (Hsa)
- FUS3 (mitogen-activated serine/threonine-protein kinase FUS3): implicated via orthology, IEA based on MAPK3 (Hsa)
- JHD1: marker via orthology, IEA based on KDM2B (Hsa)
- KSS1 (mitogen-activated serine/threonine-protein kinase KSS1): implicated via orthology, IEA based on MAPK3 (Hsa)
- MCM7 (DNA replication licensing factor MCM7): marker via orthology, IEA based on MCM7 (Hsa)
- MGT1 (methylated-DNA--protein-cysteine methyltransferase): marker via orthology, IEA based on MGMT (Hsa) | implicated via orthology, IEA based on MGMT (Hsa)
- MLH2 (mismatch repair protein MLH2): implicated via orthology, IEA based on PMS1 (Hsa)
- RPD3 (histone deacetylase RPD3): marker via orthology, IEA based on HDAC1 (Hsa)
- UTP10 (snoRNA-binding rRNA-processing protein UTP10): implicated via orthology, IEA based on HEATR1 (Hsa)
- YNK1 (nucleoside diphosphate kinase): marker via orthology, IEA based on NME1 (Hsa)

Further genes annotated to more specific terms (17):
AAD10 AAD14 AAD3 AAD4 AAT2 HYP2 PRY1 PRY2 PTP1 PTP3 RAS1 RAS2 SPO14 SSA1 SSA2 SSA3 SSA4

Disease: pancreatic ductal carcinoma
A pancreatic carcinoma located in the pancreatic duct.
Identifier: DOID:3587
Synonyms: ductal carcinoma of the pancreas; duct cell carcinoma of the pancreas; malignant neoplasm of duct of Wirsung; Pancreas Duct-Cell Carcinoma; Pancreas Duct-Cell Carcinomas; pancreatic ductal carcinomas
Parent terms: is a pancreatic carcinoma; is a Ductal Carcinoma
Child terms with annotated genes: pancreatic ductal adenocarcinoma (18)
